Organism: Homo sapiens
Source: MSigDB 2026.2.Hs, GO biological process

Members (55):
- ADIPOR1 (adiponectin receptor 1)
- CALM1 (calmodulin 1)
- CAMK2A (calcium/calmodulin dependent protein kinase II alpha)
- CCL5 (C-C motif chemokine ligand 5)
- CPAP (centrosome assembly and centriole elongation protein)
- CRLF2 (cytokine receptor like factor 2)
- CRLF3 (cytokine receptor like factor 3)
- CSF2RA (colony stimulating factor 2 receptor subunit alpha)
- CSH1 (chorionic somatomammotropin hormone 1)
- CSH2 (chorionic somatomammotropin hormone 2)
- CSHL1 (chorionic somatomammotropin hormone like 1)
- CYP1B1 (cytochrome P450 family 1 subfamily B member 1)
- EP300 (EP300 lysine acetyltransferase)
- ERBB4 (erb-b2 receptor tyrosine kinase 4)
- F2 (coagulation factor II, thrombin)
- F2R (coagulation factor II thrombin receptor)
- GH1 (growth hormone 1)
- GH2 (growth hormone 2)
- GHR (growth hormone receptor)
- HES1 (hes family bHLH transcription factor 1)
- HES5 (hes family bHLH transcription factor 5)
- IFNL1 (interferon lambda 1)
- IL10 (interleukin 10)
- IL10RA (interleukin 10 receptor subunit alpha)
- IL10RB (interleukin 10 receptor subunit beta)
- IL12A (interleukin 12A)
- IL12B (interleukin 12B)
- IL12RB1 (interleukin 12 receptor subunit beta 1)
- IL12RB2 (interleukin 12 receptor subunit beta 2)
- IL23A (interleukin 23 subunit alpha)
- IL23R (interleukin 23 receptor)
- IL26 (interleukin 26)
- IL5 (interleukin 5)
- IL6 (interleukin 6)
- IL7R (interleukin 7 receptor)
- JAK2 (Janus kinase 2)
- KIT (KIT proto-oncogene, receptor tyrosine kinase)
- LEP (leptin)
- LIF (LIF interleukin 6 family cytokine)
- MGAT5 (alpha-1,6-mannosylglycoprotein 6-beta-N-acetylglucosaminyltransferase)
- MIR221 (microRNA 221)
- NLK (nemo like kinase)
- NMI (N-myc and STAT interactor)
- NOTCH1 (notch receptor 1)
- OCIAD1 (OCIA domain containing 1)
- OCIAD2 (OCIA domain containing 2)
- PIBF1 (progesterone immunomodulatory binding factor 1)
- PRL (prolactin)
- PRLR (prolactin receptor)
- PTK2B (protein tyrosine kinase 2 beta)
- PTK6 (protein tyrosine kinase 6)
- TGFB1 (transforming growth factor beta 1)
- TSLP (thymic stromal lymphopoietin)
- USP1 (ubiquitin specific peptidase 1)
- WDR48 (WD repeat domain 48)

Gene list: GOBP_POSITIVE_REGULATION_OF_RECEPTOR_SIGNALING_PATHWAY_VIA_STAT
positive regulation of receptor signaling pathway via STAT
Exact source: GO:1904894
